Organism: Homo sapiens
Source: Enrichr library Orphanet Augmented 2021
Set type: genes associated with a disease
Resource: http://www.orphadata.org/

Genes (101):
- MYDGF (myeloid derived growth factor)
- RBM42 (RNA binding motif protein 42)
- PEPD (peptidase D)
- CHMP1A (charged multivesicular body protein 1A)
- PMVK (phosphomevalonate kinase)
- AP2S1 (adaptor related protein complex 2 subunit sigma 1)
- ISOC2 (isochorismatase domain containing 2)
- TMEM147 (transmembrane protein 147)
- WDR18 (WD repeat domain 18)
- SLC25A1 (solute carrier family 25 member 1)
- NUCB1 (nucleobindin 1)
- RNH1 (ribonuclease/angiogenin inhibitor 1)
- ITPA (inosine triphosphatase)
- ALKBH7 (alkB homolog 7, RNA demethylase)
- TMEM219 (transmembrane protein 219)
- TEX264 (testis expressed 264, ER-phagy receptor)
- GRN (granulin precursor)
- RABAC1 (Rab acceptor 1)
- TAX1BP3 (Tax1 binding protein 3)
- MRPL43 (mitochondrial ribosomal protein L43)
- TMEM115 (transmembrane protein 115)
- PEF1 (penta-EF-hand domain containing 1)
- DDOST (dolichyl-diphosphooligosaccharide--protein glycosyltransferase non-catalytic subunit)
- DHRS4 (dehydrogenase/reductase 4)
- SAT2 (spermidine/spermine N1-acetyltransferase family member 2)
- FBXW5 (F-box and WD repeat domain containing 5)
- DCXR (dicarbonyl and L-xylulose reductase)
- COPE (coat protein complex I subunit epsilon)
- HSD17B10 (hydroxysteroid 17-beta dehydrogenase 10)
- SNX17 (sorting nexin 17)
- SCAMP3 (secretory carrier membrane protein 3)
- CIAO2B (cytosolic iron-sulfur assembly component 2B)
- YIF1A (Yip1 interacting factor homolog A, membrane trafficking protein)
- LYPLA2 (lysophospholipase 2)
- AKR7A2 (aldo-keto reductase family 7 member A2)
- MPDU1 (mannose-P-dolichol utilization defect 1)
- EDF1 (endothelial differentiation related factor 1)
- ACADS (acyl-CoA dehydrogenase short chain)
- COPS7A (COP9 signalosome subunit 7A)
- GPX4 (glutathione peroxidase 4)
- BCAP31 (B cell receptor associated protein 31)
- BCKDK (branched chain keto acid dehydrogenase kinase)
- FTL (ferritin light chain)
- CTSD (cathepsin D)
- RNASEK (ribonuclease K)
- ATRAID (all-trans retinoic acid induced differentiation factor)
- TSPAN4 (tetraspanin 4)
- HACL2 (2-hydroxyacyl-CoA lyase 2)
- LMAN2 (lectin, mannose binding 2)
- RTCB (RNA 2',3'-cyclic phosphate and 5'-OH ligase)
- PSMD8 (proteasome 26S subunit, non-ATPase 8)
- LAMTOR2 (late endosomal/lysosomal adaptor, MAPK and MTOR activator 2)
- AAR2 (AAR2 splicing factor)
- DDT (D-dopachrome tautomerase)
- POLR2L (RNA polymerase II, I and III subunit L)
- PSMC4 (proteasome 26S subunit, ATPase 4)
- TIMM13 (translocase of inner mitochondrial membrane 13)
- SLC25A11 (solute carrier family 25 member 11)
- ECH1 (enoyl-CoA hydratase 1)
- SSNA1 (SS nuclear autoantigen 1)
- TMEM150A (transmembrane protein 150A)
- TMEM256 (transmembrane protein 256)
- VKORC1 (vitamin K epoxide reductase complex subunit 1)
- PEMT (phosphatidylethanolamine N-methyltransferase)
- MUL1 (mitochondrial E3 ubiquitin protein ligase 1)
- MRPL54 (mitochondrial ribosomal protein L54)
- DGCR6L (DiGeorge syndrome critical region gene 6 like)
- GET3 (guided entry of tail-anchored proteins factor 3, ATPase)
- JOSD2 (Josephin domain containing 2)
- PPP1CA (protein phosphatase 1 catalytic subunit alpha)
- ACP2 (acid phosphatase 2, lysosomal)
- TWF2 (twinfilin actin binding protein 2)
- AAMP (angio associated migratory cell protein)
- DNPH1 (2'-deoxynucleoside 5'-phosphate N-hydrolase 1)
- TMED1 (transmembrane p24 trafficking protein 1)
- PSMB3 (proteasome 20S subunit beta 3)
- YIPF3 (Yip1 domain family member 3)
- FUOM (fucose mutarotase)
- COA3 (cytochrome c oxidase assembly factor 3)
- NDUFA11 (NADH:ubiquinone oxidoreductase subunit A11)
- PIGT (phosphatidylinositol glycan anchor biosynthesis class T)
- AKR1A1 (aldo-keto reductase family 1 member A1)
- ADRM1 (ADRM1 26S proteasome ubiquitin receptor)
- PSMB6 (proteasome 20S subunit beta 6)
- SURF4 (surfeit 4)
- EIF6 (eukaryotic translation initiation factor 6)
- ECHS1 (enoyl-CoA hydratase, short chain 1)
- NAGLU (N-acetyl-alpha-glucosaminidase)
- NDUFB7 (NADH:ubiquinone oxidoreductase subunit B7)
- GPS1 (G protein pathway suppressor 1)
- GALK1 (galactokinase 1)
- TMED9 (transmembrane p24 trafficking protein 9)
- GPAA1 (glycosylphosphatidylinositol anchor attachment 1)
- CHMP6 (charged multivesicular body protein 6)
- FAM174C (family with sequence similarity 174 member C)
- PHPT1 (phosphohistidine phosphatase 1)
- EDEM2 (ER degradation enhancing alpha-mannosidase like protein 2)
- UQCRC1 (ubiquinol-cytochrome c reductase core protein 1)
- DAD1 (defender against cell death 1)
- ABHD12 (abhydrolase domain containing 12, lysophospholipase)
- ETHE1 (ETHE1 persulfide dioxygenase)

Gene list: Prolidase deficiency ORPHA:742
